Organism: Saccharomyces cerevisiae
Source: YeastEnrichr library GO Biological Process 2018
Set type: genes annotated to a Gene Ontology biological process

Genes (24):
RCY1, SEC10, BCH1, BCH2, RSN1, SEC15, SEC6, SNC2, ARF2, SEC8, BUD7, CHS6, EXO84, SEC5, EXO70, SRO7, CHS5, ARF1, CSR1, SNC1, SEC4, SRO77, SSO2, SEC3

Gene list: vesicle-mediated transport to the plasma membrane (GO:0098876)
